# AFIMOXIFENE

Organism: Homo sapiens
Source: Enrichr library DGIdb Drug Targets 2024
Set type: protein targets of a drug or compound
Resource: https://dgidb.org/

Genes (12):
- ESR2 (estrogen receptor 2)
- KCNH2 (potassium voltage-gated channel subfamily H member 2)
- NPSR1 (neuropeptide S receptor 1)
- ESRRG (estrogen related receptor gamma)
- PLD1 (phospholipase D1)
- RXRA (retinoid X receptor alpha)
- KDM4A (lysine demethylase 4A)
- BAZ2B (bromodomain adjacent to zinc finger domain 2B)
- IDH1 (isocitrate dehydrogenase (NADP(+)) 1)
- ATXN2 (ataxin 2)
- ESR1 (estrogen receptor 1)
- RORC (RAR related orphan receptor C)
